Organism: Homo sapiens
Source: GenCC gene-disease validity submissions

Genes (1):
- STAT2 (signal transducer and activator of transcription 2): strong (autosomal recessive, Labcorp Genetics (formerly Invitae)) PMID:23391734 PMID:26122121; supportive (autosomal recessive, Orphanet) PMID:23391734; strong (autosomal recessive, PanelApp Australia) PMID:23391734 PMID:26122121; limited (autosomal recessive, G2P) PMID:26122121 PMID:26408653

Disease: primary immunodeficiency with post-measles-mumps-rubella vaccine viral infection
Identifier: MONDO:0014715
